CNOT2
Homo sapiens, miEAA, NPInter mature

microRNAs (6):
hsa-miR-141-3p, hsa-miR-185-3p, hsa-miR-200a-3p, hsa-miR-301b-3p, hsa-miR-361-3p, hsa-miR-4306
